Organism: Mus musculus
Source: Alliance of Genome Resources disease annotations
Evidence codes: IEA electronic annotation

Associated genes (3):
- Ndufa11 (NADH:ubiquinone oxidoreductase subunit A11): implicated via orthology, IEA based on NDUFA11 (Hsa)
- Ddb1 (damage specific DNA binding protein 1): implicated via orthology, IEA based on DDB1 (Hsa)
- Col6a3 (collagen, type VI, alpha 3): implicated via orthology, IEA based on COL6A3 (Hsa)

Further genes annotated to more specific terms (83):
Prps1l3, Timm8a2, Ube4a, Fdxr, Aifm1, Il1rn, Gria2, Timm8b, Sel1l, Ankk1, Tnrc6b, Setx, Aptx, Mef2c, Foxp2, Gnai1, Stim1, Tnpo1, Cacna1c, Zfp142, Tanc2, Taf8, Orai1, Thumpd1, Dclk1,
Prps1, Zc4h2, Pnkp, Dcdc2a, Drd4, Timm8a1, Cnot1, Prpsap2, Dhx30, Gatm, Meis2, Arpc4, Setd1b, Diaph3, F5, Elavl4, Tiam1, Ikbkg, Slc6a4, Pik3r5, Med16, Otof, Gabbr1, Setd1a, Fbxw7,
Dclk2, Smg9, Prps1l1, Eef1d, Cntnap2, Drd2, Madd, Cacna1i, Ap4e1, Prpsap1, Dscaml1, Tanc1, Nav3, Gamt, Diaph1, Polg, Tm4sf20, Gon4l, Ntng2, Timm13, Rnf168, Chd3, Tiam2, Tnpo2, Syn1,
Diaph2, Foxp1, Dnaaf4, Cct3, Ywhaz, Tmem43, Flvcr1, Inpp4a

Disease: communication disorder
A specific developmental disorder that involves specific developmental disorders of speech and language.
Identifier: DOID:2033
Synonyms: Acquired Communication Disorder; acquired communication disorders; Childhood Communication Disorder; childhood communication disorders; Communication Disabilities; Communication Disability
Parent terms: is a specific developmental disorder; is a Neurobehavioral Manifestations; is a Neurodevelopmental Disorders
Child terms with annotated genes: agnosia (26); learning disability (15); speech disorder (20); language disorder (35)
